Gene set: Papilledema
Species: Homo sapiens
Database: Enrichr library GeDiPNet 2023
Set type: genes associated with a disease
Resource: http://gedipnet.bicnirrh.res.in/

Genes (16):
- APC (APC regulator of Wnt signaling pathway)
- BRAF (B-Raf proto-oncogene, serine/threonine kinase)
- CTNNB1 (catenin beta 1)
- FAM111A (FAM111 trypsin like peptidase A)
- IDS (iduronate 2-sulfatase)
- IL11RA (interleukin 11 receptor subunit alpha)
- MMP14 (matrix metallopeptidase 14)
- MMP2 (matrix metallopeptidase 2)
- NF2 (NF2, moesin-ezrin-radixin like (MERLIN) tumor suppressor)
- PDGFB (platelet derived growth factor subunit B)
- PTPN11 (protein tyrosine phosphatase non-receptor type 11)
- SMARCB1 (SWI/SNF related BAF chromatin remodeling complex subunit B1)
- SOST (sclerostin)
- SUFU (SUFU negative regulator of hedgehog signaling)
- TP53 (tumor protein p53)
- ZIC1 (Zic family zinc finger 1)
